Organism: Homo sapiens
Source: Alliance of Genome Resources disease annotations
Evidence codes: IAGP association of genotype and phenotype

Associated genes (1):
- THRA (thyroid hormone receptor alpha): implicated, IAGP

Disease: congenital nongoitrous hypothyroidism 6
A congenital hypothyroidism that has material basis in heterozygous mutation in the THRA gene on chromosome 17q21.1.
Identifier: DOID:0070128
Synonyms: CHNG6; THRA-related condition
Parent terms: is a autosomal dominant disease; is a Congenital Nongoitrous Hypothyroidism
